Kineococcus radiotolerans SRS30216 = ATCC BAA-149: curated Gene Ontology annotations
Source: UniProt-GOA
Evidence codes: EXP inferred from experiment; IDA direct assay; ISS sequence or structural similarity

3'-5' DNA helicase activity (molecular function, GO:0043138)
- XPB (DNA 3'-5' helicase XPB): enables, EXP PMID:19199647

ATP hydrolysis activity (molecular function, GO:0016887)
- XPB: enables, EXP PMID:19199647

L-tryptophan 2,3-dioxygenase activity (molecular function, GO:0004833)
- kynA (Tryptophan 2,3-dioxygenase): enables, ISS

carboxylic ester hydrolase activity (molecular function, GO:0052689)
- cut (Cutinase): enables, IDA (has input tetradecanoate ester; has input hexadecanoate ester; has input butyrate ester) PMID:34705546

cutinase activity (molecular function, GO:0050525)
- cut: enables, IDA PMID:34705546

heme binding (molecular function, GO:0020037)
- kynA: enables, ISS

cell septum (cellular component, GO:0030428)
- ssgB (Sporulation-specific cell division protein SsgB): located in, ISS
